# vesicle morphology variant

Organism: Caenorhabditis elegans
Source: WormBase phenotype annotations
Further genes annotated only to more specific terms: 361

Animals display variations in the shape or size of their vesicles, which are spherical, membrane-bound fluid-filled organelles, compared to vesicles observed in control animals.

Genes whose perturbation gives this phenotype (5):
- apa-2 (AP-2 complex subunit alpha): (allele) WBPaper00042286
- arf-1 (ADP-ribosylation factor 1-like 2): (allele) WBPaper00027612
- hgrs-1 (Hepatocyte growth factor-regulated tyrosine kinase substrate): (allele) WBPaper00026641
- itsn-1 (Intersectin-1;SH3 domain-containing protein): (allele) WBPaper00031546
- mtm-1 (Phosphatidylinositol-3,5-bisphosphate 3-phosphatase mtm-1): (allele) WBPaper00035284

Identifier: WBPhenotype:0001323
Parent terms: is a vesicle organization variant
Child terms with annotated genes: endosome morphology variant (338); gut granule morphology variant (25); presynaptic vesicle morphology altered (1)
